# integral component of synaptic vesicle membrane

Organism: Mus musculus
Source: miEAA, miRPathDB GO Cellular component mature

microRNAs (1):
- mmu-miR-3964
